# AT3G10113 (part 2 of 6)

Organism: Arabidopsis thaliana
Source: AGRIS AtRegNet

DAP-seq targets, PMID 27203113, continued:
AT1G63810, AT1G63820, AT1G63830, AT1G63840, AT1G63850, AT1G63855, AT1G63870, AT1G63880, AT1G63920, AT1G63950, AT1G64020, AT1G64100, AT1G64120, AT1G64140, AT1G64142, AT1G64150, AT1G64180, AT1G64250, AT1G64270, AT1G64295, AT1G64300, AT1G64330, AT1G64340, AT1G64355, AT1G64380,
AT1G64385, AT1G64405, AT1G64420, AT1G64470, AT1G64572, AT1G64590, AT1G64610, AT1G64618, AT1G64620, AT1G64628, AT1G64680, AT1G64710, AT1G64820, AT1G64870, AT1G64890, AT1G64920, AT1G65032, AT1G65070, AT1G65080, AT1G65090, AT1G65110, AT1G65120, AT1G65150, AT1G65200, AT1G65210,
AT1G65220, AT1G65270, AT1G65280, AT1G65352, AT1G65385, AT1G65481, AT1G65483, AT1G65485, AT1G65490, AT1G65541, AT1G65550, AT1G65690, AT1G65720, AT1G65750, AT1G65810, AT1G65870, AT1G65875, AT1G65907, AT1G65920, AT1G65940, AT1G65950, AT1G65985, AT1G66010, AT1G66060, AT1G66090,
AT1G66100, AT1G66130, AT1G66173, AT1G66180, AT1G66210, AT1G66220, AT1G66235, AT1G66290, AT1G66300, AT1G66310, AT1G66320, AT1G66330, AT1G66345, AT1G66430, AT1G66450, AT1G66460, AT1G66475, AT1G66480, AT1G66510, AT1G66620, AT1G66630, AT1G66710, AT1G66760, AT1G66790, AT1G66800,
AT1G66810, AT1G66820, AT1G66830, AT1G66855, AT1G66860, AT1G66870, AT1G66890, AT1G66910, AT1G66920, AT1G66930, AT1G67025, AT1G67050, AT1G67105, AT1G67120, AT1G67130, AT1G67150, AT1G67180, AT1G67190, AT1G67238, AT1G67270, AT1G67300, AT1G67328, AT1G67330, AT1G67340, AT1G67365,
AT1G67390, AT1G67400, AT1G67460, AT1G67480, AT1G67510, AT1G67520, AT1G67590, AT1G67635, AT1G67640, AT1G67645, AT1G67660, AT1G67680, AT1G67690, AT1G67700, AT1G67720, AT1G67750, AT1G67820, AT1G67850, AT1G67855, AT1G67900, AT1G67910, AT1G67950, AT1G68040, AT1G68110, AT1G68140,
AT1G68160, AT1G68180, AT1G68185, AT1G68220, AT1G68240, AT1G68250, AT1G68260, AT1G68270, AT1G68330, AT1G68360, AT1G68390, AT1G68400, AT1G68430, AT1G68470, AT1G68490, AT1G68500, AT1G68552, AT1G68568, AT1G68570, AT1G68580, AT1G68630, AT1G68650, AT1G68670, AT1G68680, AT1G68700,
AT1G68730, AT1G68735, AT1G68810, AT1G68820, AT1G68875, AT1G68905, AT1G68920, AT1G68930, AT1G68935, AT1G68940, AT1G68970, AT1G69020, AT1G69030, AT1G69070, AT1G69080, AT1G69090, AT1G69130, AT1G69140, AT1G69160, AT1G69190, AT1G69250, AT1G69280, AT1G69325, AT1G69360, AT1G69400,
AT1G69420, AT1G69430, AT1G69450, AT1G69460, AT1G69470, AT1G69510, AT1G69526, AT1G69572, AT1G69580, AT1G69587, AT1G69590, AT1G69610, AT1G69650, AT1G69660, AT1G69680, AT1G69760, AT1G69790, AT1G69800, AT1G69818, AT1G69825, AT1G69828, AT1G69860, AT1G69890, AT1G69900, AT1G69910,
AT1G70010, AT1G70020, AT1G70030, AT1G70040, AT1G70080, AT1G70120, AT1G70130, AT1G70150, AT1G70160, AT1G70180, AT1G70190, AT1G70200, AT1G70209, AT1G70220, AT1G70250, AT1G70280, AT1G70380, AT1G70390, AT1G70420, AT1G70430, AT1G70505, AT1G70518, AT1G70581, AT1G70600, AT1G70630,
AT1G70640, AT1G70680, AT1G70720, AT1G70740, AT1G70770, AT1G70780, AT1G70782, AT1G70790, AT1G70810, AT1G70820, AT1G70860, AT1G70870, AT1G70885, AT1G70944, AT1G70949, AT1G70990, AT1G71000, AT1G71060, AT1G71110, AT1G71140, AT1G71250, AT1G71280, AT1G71300, AT1G71320, AT1G71350,
AT1G71360, AT1G71370, AT1G71430, AT1G71450, AT1G71470, AT1G71528, AT1G71680, AT1G71695, AT1G71700, AT1G71710, AT1G71810, AT1G71870, AT1G71910, AT1G71950, AT1G72010, AT1G72070, AT1G72080, AT1G72090, AT1G72110, AT1G72130, AT1G72140, AT1G72141, AT1G72160, AT1G72180, AT1G72190,
AT1G72210, AT1G72220, AT1G72240, AT1G72270, AT1G72290, AT1G72340, AT1G72410, AT1G72416, AT1G72420, AT1G72460, AT1G72480, AT1G72490, AT1G72500, AT1G72510, AT1G72530, AT1G72540, AT1G72550, AT1G72570, AT1G72620, AT1G72690, AT1G72700, AT1G72730, AT1G72790, AT1G72820, AT1G72880,
AT1G72890, AT1G72900, AT1G72960, AT1G73066, AT1G73090, AT1G73130, AT1G73170, AT1G73210, AT1G73325, AT1G73340, AT1G73350, AT1G73390, AT1G73450, AT1G73480, AT1G73490, AT1G73510, AT1G73560, AT1G73570, AT1G73580, AT1G73600, AT1G73602, AT1G73620, AT1G73630, AT1G73655, AT1G73700,
AT1G73750, AT1G73760, AT1G73810, AT1G73820, AT1G73860, AT1G73920, AT1G73940, AT1G73950, AT1G73980, AT1G74010, AT1G74050, AT1G74150, AT1G74330, AT1G74350, AT1G74360, AT1G74440, AT1G74453, AT1G74460, AT1G74490, AT1G74510, AT1G74530, AT1G74620, AT1G74680, AT1G74750, AT1G74770,
AT1G74830, AT1G74860, AT1G74870, AT1G74940, AT1G75000, AT1G75050, AT1G75060, AT1G75090, AT1G75140, AT1G75150, AT1G75160, AT1G75170, AT1G75180, AT1G75190, AT1G75210, AT1G75260, AT1G75280, AT1G75300, AT1G75360, AT1G75370, AT1G75388, AT1G75394, AT1G75400, AT1G75460, AT1G75490,
AT1G75510, AT1G75530, AT1G75550, AT1G75560, AT1G75580, AT1G75590, AT1G75600, AT1G75620, AT1G75640, AT1G75670, AT1G75710, AT1G75740, AT1G75760, AT1G75770, AT1G75800, AT1G75810, AT1G75870, AT1G75880, AT1G75890, AT1G75891, AT1G75900, AT1G75920, AT1G75960, AT1G75970, AT1G76070,
AT1G76110, AT1G76140, AT1G76170, AT1G76190, AT1G76210, AT1G76240, AT1G76270, AT1G76280, AT1G76330, AT1G76350, AT1G76360, AT1G76370, AT1G76400, AT1G76405, AT1G76440, AT1G76480, AT1G76510, AT1G76520, AT1G76570, AT1G76580, AT1G76590, AT1G76600, AT1G76610, AT1G76620, AT1G76640,
AT1G76670, AT1G76720, AT1G76728, AT1G76800, AT1G76870, AT1G76878, AT1G76880, AT1G76892, AT1G76910, AT1G76920, AT1G76940, AT1G76954, AT1G76955, AT1G76970, AT1G76980, AT1G76994, AT1G77040, AT1G77090, AT1G77093, AT1G77095, AT1G77100, AT1G77145, AT1G77150, AT1G77160, AT1G77200,
AT1G77220, AT1G77230, AT1G77280, AT1G77290, AT1G77310, AT1G77330, AT1G77405, AT1G77500, AT1G77520, AT1G77525, AT1G77530, AT1G77570, AT1G77600, AT1G77640, AT1G77655, AT1G77660, AT1G77700, AT1G77730, AT1G77746, AT1G77750, AT1G77765, AT1G77780, AT1G77800, AT1G77820, AT1G77830,
AT1G77880, AT1G77885, AT1G77890, AT1G77910, AT1G77930, AT1G78010, AT1G78040, AT1G78070, AT1G78170, AT1G78210, AT1G78230, AT1G78250, AT1G78260, AT1G78400, AT1G78450, AT1G78460, AT1G78476, AT1G78480, AT1G78500, AT1G78720, AT1G78730, AT1G78740, AT1G78750, AT1G78760, AT1G78800,
AT1G78830, AT1G78840, AT1G78915, AT1G78995, AT1G79010, AT1G79120, AT1G79130, AT1G79150, AT1G79170, AT1G79190, AT1G79245, AT1G79260, AT1G79300, AT1G79420, AT1G79470, AT1G79520, AT1G79529, AT1G79570, AT1G79620, AT1G79630, AT1G79640, AT1G79720, AT1G79740, AT1G79990, AT1G80000,
AT1G80040, AT1G80120, AT1G80130, AT1G80170, AT1G80200, AT1G80220, AT1G80280, AT1G80380, AT1G80400, AT1G80430, AT1G80440, AT1G80450, AT1G80500, AT1G80510, AT1G80570, AT1G80620, AT1G80690, AT1G80720, AT1G80745, AT1G80831, AT1G80850, AT1G80870, AT1G80890, AT1G80950, AT1G80970,
AT1G81001, AT2G01023, AT2G01060, AT2G01080, AT2G01130, AT2G01160, AT2G01175, AT2G01240, AT2G01250, AT2G01300, AT2G01310, AT2G01330, AT2G01370, AT2G01422, AT2G01440, AT2G01460, AT2G01560, AT2G01580, AT2G01600, AT2G01610, AT2G01640, AT2G01667, AT2G01680, AT2G01755, AT2G01810,
AT2G01818, AT2G01820, AT2G01840, AT2G01870, AT2G01913, AT2G01990, AT2G02050, AT2G02060, AT2G02061, AT2G02110, AT2G02160, AT2G02190, AT2G02260, AT2G02400, AT2G02410, AT2G02430, AT2G02440, AT2G02490, AT2G02498, AT2G02515, AT2G02520, AT2G02550, AT2G02570, AT2G02590, AT2G02610,
AT2G02620, AT2G02630, AT2G02640, AT2G02660, AT2G02670, AT2G02680, AT2G02690, AT2G02700, AT2G02720, AT2G02730, AT2G02770, AT2G02795, AT2G02830, AT2G02835, AT2G02840, AT2G02870, AT2G02880, AT2G02890, AT2G02960, AT2G03000, AT2G03010, AT2G03100, AT2G03110, AT2G03130, AT2G03140,
AT2G03200, AT2G03240, AT2G03250, AT2G03260, AT2G03291, AT2G03310, AT2G03330, AT2G03370, AT2G03380, AT2G03430, AT2G03470, AT2G03490, AT2G03500, AT2G03505, AT2G03540, AT2G03560, AT2G03565, AT2G03570, AT2G03640, AT2G03650, AT2G03660, AT2G03740, AT2G03850, AT2G03860, AT2G03900,
AT2G03910, AT2G03913, AT2G03915, AT2G03920, AT2G03930, AT2G03931, AT2G03932, AT2G03933, AT2G03937, AT2G03950, AT2G03955, AT2G03958, AT2G03960, AT2G03970, AT2G03972, AT2G03980, AT2G04000, AT2G04020, AT2G04033, AT2G04034, AT2G04035, AT2G04036, AT2G04045, AT2G04046, AT2G04047,
AT2G04050, AT2G04060, AT2G04070, AT2G04080, AT2G04090, AT2G04100, AT2G04115, AT2G04180, AT2G04190, AT2G04220, AT2G04235, AT2G04250, AT2G04260, AT2G04280, AT2G04290, AT2G04305, AT2G04360, AT2G04370, AT2G04460, AT2G04470, AT2G04480, AT2G04490, AT2G04500, AT2G04515, AT2G04570,
AT2G04580, AT2G04610, AT2G04680, AT2G04700, AT2G04720, AT2G04750, AT2G04770, AT2G04790, AT2G04795, AT2G04800, AT2G04810, AT2G04820, AT2G04845, AT2G04852, AT2G04860, AT2G04865, AT2G04870, AT2G04900, AT2G04925, AT2G04930, AT2G05010, AT2G05020, AT2G05025, AT2G05040, AT2G05050,
AT2G05082, AT2G05084, AT2G05087, AT2G05090, AT2G05120, AT2G05150, AT2G05190, AT2G05200, AT2G05220, AT2G05270, AT2G05294, AT2G05330, AT2G05350, AT2G05390, AT2G05410, AT2G05420, AT2G05435, AT2G05500, AT2G05510, AT2G05518, AT2G05540, AT2G05580, AT2G05590, AT2G05600, AT2G05610,
AT2G05632, AT2G05635, AT2G05642, AT2G05647, AT2G05670, AT2G05680, AT2G05690, AT2G05700, AT2G05750, AT2G05752, AT2G05753, AT2G05760, AT2G05765, AT2G05786, AT2G05800, AT2G05812, AT2G05820, AT2G05830, AT2G05845, AT2G05914, AT2G05915, AT2G05920, AT2G05935, AT2G05950, AT2G05970,
AT2G05985, AT2G05995, AT2G06020, AT2G06025, AT2G06040, AT2G06060, AT2G06070, AT2G06080, AT2G06090, AT2G06095, AT2G06125, AT2G06166, AT2G06170, AT2G06230, AT2G06235, AT2G06240, AT2G06260, AT2G06270, AT2G06280, AT2G06285, AT2G06290, AT2G06296, AT2G06390, AT2G06500, AT2G06540,
AT2G06541, AT2G06555, AT2G06560, AT2G06562, AT2G06780, AT2G06822, AT2G06830, AT2G06840, AT2G06845, AT2G06860, AT2G06870, AT2G06875, AT2G06880, AT2G06902, AT2G06906, AT2G06910, AT2G06912, AT2G06930, AT2G06940, AT2G06950, AT2G06960, AT2G06985, AT2G07020, AT2G07030, AT2G07042,
AT2G07070, AT2G07090, AT2G07100, AT2G07150, AT2G07155, AT2G07170, AT2G07180, AT2G07200, AT2G07212, AT2G07220, AT2G07230, AT2G07240, AT2G07270, AT2G07290, AT2G07300, AT2G07320, AT2G07360, AT2G07480, AT2G07486, AT2G07500, AT2G07520, AT2G07521, AT2G07530, AT2G07540, AT2G07550,
AT2G07580, AT2G07600, AT2G07620, AT2G07635, AT2G07640, AT2G07660, AT2G07700, AT2G07740, AT2G07760, AT2G07770, AT2G07780, AT2G07880, AT2G09810, AT2G09820, AT2G09830, AT2G09880, AT2G09890, AT2G09960, AT2G09970, AT2G10014, AT2G10020, AT2G10030, AT2G10110, AT2G10205, AT2G10226,
AT2G10232, AT2G10250, AT2G10253, AT2G10256, AT2G10260, AT2G10340, AT2G10405, AT2G10430, AT2G10440, AT2G10450, AT2G10460, AT2G10480, AT2G10490, AT2G10510, AT2G10520, AT2G10530, AT2G10537, AT2G10550, AT2G10555, AT2G10557, AT2G10605, AT2G10611, AT2G10710, AT2G10720, AT2G10740,
AT2G10760, AT2G10810, AT2G10830, AT2G10840, AT2G10900, AT2G10910, AT2G10921, AT2G10930, AT2G10931, AT2G10940, AT2G10950, AT2G10965, AT2G10970, AT2G10980, AT2G11005, AT2G11010, AT2G11120, AT2G11165, AT2G11170, AT2G11190, AT2G11210, AT2G11220, AT2G11235, AT2G11240, AT2G11320,
AT2G11330, AT2G11345, AT2G11360, AT2G11400, AT2G11405, AT2G11410, AT2G11440, AT2G11450, AT2G11462, AT2G11507, AT2G11522, AT2G11530, AT2G11610, AT2G11630, AT2G11640, AT2G11670, AT2G11690, AT2G11720, AT2G11790, AT2G11800, AT2G11820, AT2G11830, AT2G11850, AT2G11851, AT2G11870,
AT2G11880, AT2G11891, AT2G11950, AT2G11970, AT2G11980, AT2G12000, AT2G12083, AT2G12100, AT2G12160, AT2G12325, AT2G12330, AT2G12340, AT2G12385, AT2G12400, AT2G12405, AT2G12407, AT2G12408, AT2G12460, AT2G12462, AT2G12470, AT2G12475, AT2G12490, AT2G12640, AT2G12646, AT2G12650,
AT2G12660, AT2G12720, AT2G12760, AT2G12780, AT2G12900, AT2G12905, AT2G12920, AT2G12935, AT2G13110, AT2G13115, AT2G13116, AT2G13145, AT2G13146, AT2G13150, AT2G13160, AT2G13180, AT2G13190, AT2G13230, AT2G13274, AT2G13280, AT2G13295, AT2G13300, AT2G13320, AT2G13335, AT2G13350,
AT2G13363, AT2G13410, AT2G13431, AT2G13440, AT2G13450, AT2G13463, AT2G13470, AT2G13490, AT2G13510, AT2G13520, AT2G13542, AT2G13580, AT2G13623, AT2G13690, AT2G13706, AT2G13710, AT2G13720, AT2G13770, AT2G13830, AT2G13840, AT2G13860, AT2G13865, AT2G13895, AT2G13940, AT2G13975,
AT2G13990, AT2G14030, AT2G14040, AT2G14045, AT2G14060, AT2G14095, AT2G14110, AT2G14160, AT2G14190, AT2G14200, AT2G14206, AT2G14247, AT2G14255, AT2G14280, AT2G14290, AT2G14350, AT2G14370, AT2G14380, AT2G14390, AT2G14415, AT2G14420, AT2G14450, AT2G14455, AT2G14460, AT2G14510,
AT2G14535, AT2G14550, AT2G14570, AT2G14590, AT2G14600, AT2G14605, AT2G14630, AT2G14692, AT2G14700, AT2G14760, AT2G14770, AT2G14790, AT2G14793, AT2G14796, AT2G14830, AT2G14835, AT2G14840, AT2G14843, AT2G14846, AT2G14850, AT2G14878, AT2G14900, AT2G14910, AT2G14930, AT2G14950,
AT2G14990, AT2G15000, AT2G15010, AT2G15017, AT2G15045, AT2G15120, AT2G15128, AT2G15140, AT2G15160, AT2G15250, AT2G15260, AT2G15270, AT2G15318, AT2G15325, AT2G15340, AT2G15345, AT2G15360, AT2G15420, AT2G15440, AT2G15500, AT2G15560, AT2G15580, AT2G15610, AT2G15630, AT2G15670,
AT2G15695, AT2G15710, AT2G15740, AT2G15760, AT2G15765, AT2G15770, AT2G15815, AT2G15830, AT2G15850, AT2G15860, AT2G15870, AT2G15880, AT2G15930, AT2G15940, AT2G15950, AT2G16000, AT2G16005, AT2G16010, AT2G16015, AT2G16016, AT2G16019, AT2G16030, AT2G16040, AT2G16050, AT2G16110,
AT2G16140, AT2G16220, AT2G16225, AT2G16230, AT2G16270, AT2G16290, AT2G16365, AT2G16380, AT2G16385, AT2G16405, AT2G16420, AT2G16460, AT2G16490, AT2G16505, AT2G16560, AT2G16580, AT2G16586, AT2G16592, AT2G16594, AT2G16610, AT2G16620, AT2G16668, AT2G16670, AT2G16680, AT2G16690,
AT2G16710, AT2G16730, AT2G16750, AT2G16830, AT2G16881, AT2G16890, AT2G16895, AT2G16905, AT2G16940, AT2G16960, AT2G16980, AT2G16990, AT2G17000, AT2G17043, AT2G17055, AT2G17110, AT2G17115, AT2G17140, AT2G17150, AT2G17170, AT2G17305, AT2G17340, AT2G17442, AT2G17460, AT2G17500,
AT2G17525, AT2G17540, AT2G17590, AT2G17680, AT2G17695, AT2G17710, AT2G17723, AT2G17760, AT2G17785, AT2G17787, AT2G17830, AT2G17860, AT2G17880, AT2G17920, AT2G17930, AT2G17940, AT2G17960, AT2G17970, AT2G17990, AT2G18010, AT2G18070, AT2G18115, AT2G18140, AT2G18150, AT2G18162,
AT2G18180, AT2G18196, AT2G18220, AT2G18240, AT2G18245, AT2G18310, AT2G18323, AT2G18340, AT2G18370, AT2G18480, AT2G18490, AT2G18530, AT2G18540, AT2G18560, AT2G18580, AT2G18590, AT2G18620, AT2G18670, AT2G18690, AT2G18721, AT2G18740, AT2G18820, AT2G18830, AT2G18860, AT2G18890,
AT2G18938, AT2G18969, AT2G18970, AT2G18980, AT2G19010, AT2G19050, AT2G19060, AT2G19080, AT2G19120, AT2G19130, AT2G19140, AT2G19146, AT2G19150, AT2G19160, AT2G19180, AT2G19200, AT2G19210, AT2G19240, AT2G19250, AT2G19260, AT2G19290, AT2G19360, AT2G19385, AT2G19390, AT2G19400,
AT2G19410, AT2G19420, AT2G19440, AT2G19460, AT2G19530, AT2G19572, AT2G19582, AT2G19650, AT2G19730, AT2G19780, AT2G19790, AT2G19802, AT2G19803, AT2G19806, AT2G19825, AT2G19850, AT2G19870, AT2G19880, AT2G19940, AT2G19980, AT2G20030, AT2G20050, AT2G20060, AT2G20070, AT2G20080,
AT2G20100, AT2G20110, AT2G20142, AT2G20210, AT2G20250, AT2G20270, AT2G20320, AT2G20330, AT2G20350, AT2G20360, AT2G20362, AT2G20400, AT2G20420, AT2G20463, AT2G20465, AT2G20560, AT2G20595, AT2G20597, AT2G20605, AT2G20613, AT2G20619, AT2G20625, AT2G20670, AT2G20724, AT2G20740,
AT2G20780, AT2G20820, AT2G20835, AT2G20920, AT2G20970, AT2G21010, AT2G21020, AT2G21120, AT2G21130, AT2G21172, AT2G21187, AT2G21195, AT2G21210, AT2G21220, AT2G21235, AT2G21237, AT2G21290, AT2G21300, AT2G21310, AT2G21340, AT2G21350, AT2G21380, AT2G21385, AT2G21420, AT2G21430,
AT2G21440, AT2G21465, AT2G21520, AT2G21530, AT2G21560, AT2G21570, AT2G21580, AT2G21630, AT2G21640, AT2G21690, AT2G21780, AT2G21810, AT2G21850, AT2G21860, AT2G21905, AT2G21920, AT2G21930, AT2G22030, AT2G22060, AT2G22080, AT2G22100, AT2G22120, AT2G22122, AT2G22145, AT2G22160,
AT2G22200, AT2G22210, AT2G22241, AT2G22320, AT2G22340, AT2G22345, AT2G22370, AT2G22420, AT2G22425, AT2G22426, AT2G22460, AT2G22482, AT2G22510, AT2G22620, AT2G22720, AT2G22730, AT2G22750, AT2G22760, AT2G22790, AT2G22795, AT2G22807, AT2G22821, AT2G22890, AT2G22900, AT2G22905,
AT2G22930, AT2G22942, AT2G22955, AT2G22960, AT2G23020, AT2G23060, AT2G23067, AT2G23093, AT2G23100, AT2G23118, AT2G23120, AT2G23148, AT2G23171, AT2G23230, AT2G23300, AT2G23321, AT2G23330, AT2G23390, AT2G23440, AT2G23450, AT2G23530, AT2G23672, AT2G23673, AT2G23680, AT2G23690,
AT2G23755, AT2G23780, AT2G23790, AT2G23820, AT2G23834, AT2G23860, AT2G23870, AT2G23900, AT2G23910, AT2G23945, AT2G23950, AT2G23960, AT2G23970, AT2G24030, AT2G24110, AT2G24130, AT2G24170, AT2G24205, AT2G24240, AT2G24250, AT2G24255, AT2G24280, AT2G24285, AT2G24330, AT2G24340,
AT2G24350, AT2G24360, AT2G24395, AT2G24400, AT2G24420, AT2G24470, AT2G24510, AT2G24513, AT2G24550, AT2G24580, AT2G24592, AT2G24600, AT2G24617, AT2G24645, AT2G24670, AT2G24692, AT2G24693, AT2G24696, AT2G24700, AT2G24735, AT2G24748, AT2G24750, AT2G24755, AT2G24760, AT2G24761,
AT2G24780, AT2G24791, AT2G24800, AT2G24830, AT2G24834, AT2G24870, AT2G24880, AT2G24950, AT2G24960, AT2G25025, AT2G25040, AT2G25070, AT2G25120, AT2G25130, AT2G25150, AT2G25185, AT2G25190, AT2G25200, AT2G25210, AT2G25280, AT2G25300, AT2G25312, AT2G25320, AT2G25330, AT2G25370,
AT2G25450, AT2G25480, AT2G25482, AT2G25510, AT2G25530, AT2G25550, AT2G25560, AT2G25590, AT2G25650, AT2G25690, AT2G25697, AT2G25720, AT2G25730, AT2G25735, AT2G25740, AT2G25760, AT2G25770, AT2G25780, AT2G25800, AT2G25870, AT2G25920, AT2G25970, AT2G25975, AT2G25980, AT2G26050,
AT2G26090, AT2G26100, AT2G26120, AT2G26130, AT2G26200, AT2G26210, AT2G26215, AT2G26240, AT2G26267, AT2G26270, AT2G26340, AT2G26360, AT2G26440, AT2G26470, AT2G26511, AT2G26690, AT2G26695, AT2G26730, AT2G26750, AT2G26780, AT2G26790, AT2G26800, AT2G26940, AT2G26970, AT2G27080,
AT2G27130, AT2G27160, AT2G27180, AT2G27200, AT2G27229, AT2G27240, AT2G27260, AT2G27310, AT2G27320, AT2G27340, AT2G27385, AT2G27430, AT2G27440, AT2G27500, AT2G27505, AT2G27520, AT2G27540, AT2G27580, AT2G27660, AT2G27700, AT2G27750, AT2G27770, AT2G27775, AT2G27780, AT2G27830,
AT2G27900, AT2G27930, AT2G27935, AT2G27936, AT2G27940, AT2G27950, AT2G28010, AT2G28020, AT2G28040, AT2G28080, AT2G28085, AT2G28090, AT2G28120, AT2G28130, AT2G28140, AT2G28150, AT2G28200, AT2G28220, AT2G28240, AT2G28280, AT2G28310, AT2G28315, AT2G28320, AT2G28330, AT2G28360,
AT2G28400, AT2G28410, AT2G28460, AT2G28480, AT2G28490, AT2G28507, AT2G28510, AT2G28540, AT2G28570, AT2G28580, AT2G28590, AT2G28600, AT2G28625, AT2G28660, AT2G28671, AT2G28680, AT2G28690, AT2G28720, AT2G28780, AT2G28790, AT2G28810, AT2G28870, AT2G28920, AT2G28940, AT2G28960,
AT2G28970, AT2G28980, AT2G28990, AT2G29000, AT2G29010, AT2G29020, AT2G29060, AT2G29070, AT2G29150, AT2G29160, AT2G29170, AT2G29220, AT2G29240, AT2G29260, AT2G29310, AT2G29320, AT2G29340, AT2G29370, AT2G29430, AT2G29610, AT2G29670, AT2G29679, AT2G29790, AT2G29800, AT2G29840,
AT2G29880, AT2G29930, AT2G29970, AT2G29995, AT2G30000, AT2G30020, AT2G30032, AT2G30050, AT2G30060, AT2G30105, AT2G30120, AT2G30160, AT2G30190, AT2G30220, AT2G30230, AT2G30300, AT2G30362, AT2G30380, AT2G30430, AT2G30450, AT2G30460, AT2G30550, AT2G30600, AT2G30620, AT2G30650,
AT2G30660, AT2G30710, AT2G30720, AT2G30730, AT2G30740, AT2G30760, AT2G30780, AT2G30810, AT2G30820, AT2G30840, AT2G30930, AT2G30985, AT2G30990, AT2G31005, AT2G31010, AT2G31018, AT2G31040, AT2G31080, AT2G31100, AT2G31110, AT2G31130, AT2G31140, AT2G31215, AT2G31218, AT2G31240,
AT2G31271, AT2G31345, AT2G31370, AT2G31390, AT2G31410, AT2G31425, AT2G31432, AT2G31490, AT2G31520, AT2G31540, AT2G31580, AT2G31670, AT2G31700, AT2G31720, AT2G31740, AT2G31800, AT2G31820, AT2G31850, AT2G31860, AT2G31930, AT2G32000, AT2G32020, AT2G32030, AT2G32060, AT2G32090,
AT2G32110, AT2G32130, AT2G32150, AT2G32160, AT2G32190, AT2G32200, AT2G32210, AT2G32240, AT2G32280, AT2G32320, AT2G32340, AT2G32350, AT2G32360, AT2G32380, AT2G32415, AT2G32470, AT2G32490, AT2G32520, AT2G32550, AT2G32560, AT2G32630, AT2G32710, AT2G32730, AT2G32750, AT2G32760,
AT2G32785, AT2G32795, AT2G32820, AT2G32840, AT2G32885, AT2G32910, AT2G32970, AT2G33006, AT2G33051, AT2G33160, AT2G33175, AT2G33190, AT2G33200, AT2G33205, AT2G33280, AT2G33300, AT2G33320, AT2G33350, AT2G33360, AT2G33390, AT2G33400, AT2G33410, AT2G33430, AT2G33490, AT2G33509,
AT2G33520, AT2G33550, AT2G33620, AT2G33630, AT2G33720, AT2G33760, AT2G33830, AT2G33850, AT2G33855, AT2G33890, AT2G33950, AT2G33970, AT2G34000, AT2G34010, AT2G34030, AT2G34040, AT2G34123, AT2G34135, AT2G34140, AT2G34170, AT2G34186, AT2G34200, AT2G34270, AT2G34280, AT2G34290,
AT2G34300, AT2G34310, AT2G34315, AT2G34330, AT2G34357, AT2G34360, AT2G34460, AT2G34480, AT2G34540, AT2G34670, AT2G34700, AT2G34800, AT2G34810, AT2G34820, AT2G34835, AT2G34890, AT2G34910, AT2G34950, AT2G34970, AT2G34990, AT2G35040, AT2G35050, AT2G35070, AT2G35080, AT2G35090,
AT2G35215, AT2G35250, AT2G35290, AT2G35310, AT2G35345, AT2G35360, AT2G35382, AT2G35384, AT2G35470, AT2G35585, AT2G35605, AT2G35612, AT2G35680, AT2G35730, AT2G35738, AT2G35742, AT2G35850, AT2G35880, AT2G35900, AT2G36030, AT2G36090, AT2G36110, AT2G36160, AT2G36180, AT2G36210,
AT2G36220, AT2G36280, AT2G36290, AT2G36320, AT2G36325, AT2G36350, AT2G36355, AT2G36370, AT2G36410, AT2G36430, AT2G36440, AT2G36470, AT2G36500, AT2G36540, AT2G36571, AT2G36632, AT2G36690, AT2G36695, AT2G36700, AT2G36710, AT2G36724, AT2G36730, AT2G36780, AT2G36810, AT2G36815,
AT2G36916, AT2G36920, AT2G36950, AT2G36970, AT2G36980, AT2G37020, AT2G37030, AT2G37050, AT2G37070, AT2G37110, AT2G37140, AT2G37190, AT2G37200, AT2G37220, AT2G37230, AT2G37290, AT2G37370, AT2G37420, AT2G37435, AT2G37440, AT2G37470, AT2G37478, AT2G37480, AT2G37500, AT2G37520,
AT2G37530, AT2G37540, AT2G37580, AT2G37585, AT2G37600, AT2G37610, AT2G37650, AT2G37700, AT2G37730, AT2G37800, AT2G37880, AT2G37890, AT2G37950, AT2G37975, AT2G37990, AT2G38090, AT2G38150, AT2G38152, AT2G38180, AT2G38250, AT2G38255, AT2G38260, AT2G38304, AT2G38350, AT2G38370,
AT2G38380, AT2G38390, AT2G38410, AT2G38465, AT2G38510, AT2G38544, AT2G38550, AT2G38580, AT2G38600, AT2G38630, AT2G38730, AT2G38840, AT2G38900, AT2G38905, AT2G38920, AT2G38970, AT2G38990, AT2G39000, AT2G39020, AT2G39040, AT2G39130, AT2G39240, AT2G39280, AT2G39300, AT2G39320,
AT2G39400, AT2G39415, AT2G39500, AT2G39520, AT2G39540, AT2G39580, AT2G39590, AT2G39630, AT2G39640, AT2G39710, AT2G39782, AT2G39795, AT2G39805, AT2G39855, AT2G39860, AT2G39865, AT2G39870, AT2G39920, AT2G39950, AT2G39980, AT2G40004, AT2G40008, AT2G40070, AT2G40081, AT2G40085,
AT2G40110, AT2G40113, AT2G40116, AT2G40120, AT2G40130, AT2G40200, AT2G40230, AT2G40240, AT2G40250, AT2G40260, AT2G40270, AT2G40290, AT2G40310, AT2G40316, AT2G40350, AT2G40360, AT2G40400, AT2G40430, AT2G40460, AT2G40480, AT2G40500, AT2G40510, AT2G40520, AT2G40560, AT2G40570,
AT2G40620, AT2G40650, AT2G40680, AT2G40711, AT2G40745, AT2G40765, AT2G40770, AT2G40815, AT2G40860, AT2G40910, AT2G40925, AT2G40980, AT2G41000, AT2G41050, AT2G41160, AT2G41170, AT2G41190, AT2G41200, AT2G41225, AT2G41270, AT2G41330, AT2G41360, AT2G41380, AT2G41390, AT2G41410,
AT2G41415, AT2G41450, AT2G41451, AT2G41475, AT2G41580, AT2G41670, AT2G41705, AT2G41710, AT2G41730, AT2G41745, AT2G41770, AT2G41790, AT2G41800, AT2G41810, AT2G41830, AT2G41840, AT2G41870, AT2G41890, AT2G41910, AT2G41930, AT2G41960, AT2G42040, AT2G42100, AT2G42130, AT2G42140,
AT2G42190, AT2G42230, AT2G42310, AT2G42330, AT2G42340, AT2G42350, AT2G42360, AT2G42365, AT2G42388, AT2G42450, AT2G42460, AT2G42470, AT2G42480, AT2G42485, AT2G42490, AT2G42520, AT2G42640, AT2G42660, AT2G42670, AT2G42700, AT2G42760, AT2G42780, AT2G42835, AT2G42910, AT2G42920,
AT2G42990, AT2G43120, AT2G43140, AT2G43141, AT2G43150, AT2G43160, AT2G43200, AT2G43210, AT2G43235, AT2G43255, AT2G43260, AT2G43270, AT2G43320, AT2G43340, AT2G43370, AT2G43371, AT2G43386, AT2G43420, AT2G43440, AT2G43445, AT2G43470, AT2G43480, AT2G43500, AT2G43530, AT2G43535,
AT2G43550, AT2G43590, AT2G43600, AT2G43610, AT2G43620, AT2G43640, AT2G43670, AT2G43700, AT2G43730, AT2G43740, AT2G43760, AT2G43795, AT2G43850, AT2G43860, AT2G43880, AT2G43890, AT2G43960, AT2G43990, AT2G44000, AT2G44010, AT2G44020, AT2G44140, AT2G44195, AT2G44210, AT2G44240,
AT2G44250, AT2G44290, AT2G44300, AT2G44330, AT2G44400, AT2G44430, AT2G44500, AT2G44510, AT2G44530, AT2G44660, AT2G44710, AT2G44760, AT2G44770, AT2G44798, AT2G44800, AT2G44820, AT2G44850, AT2G44920, AT2G44925, AT2G44930, AT2G44940, AT2G44970, AT2G44995, AT2G45020, AT2G45040,
AT2G45060, AT2G45090, AT2G45161, AT2G45180, AT2G45220, AT2G45245, AT2G45340, AT2G45360, AT2G45380, AT2G45390, AT2G45403, AT2G45412, AT2G45434, AT2G45460, AT2G45500, AT2G45530, AT2G45670, AT2G45685, AT2G45695, AT2G45710, AT2G45720, AT2G45730, AT2G45750, AT2G45840, AT2G45850,
AT2G45990, AT2G46050, AT2G46060, AT2G46120, AT2G46140, AT2G46150, AT2G46170, AT2G46192, AT2G46250, AT2G46308, AT2G46360, AT2G46420, AT2G46490, AT2G46493, AT2G46494, AT2G46495, AT2G46520, AT2G46540, AT2G46550, AT2G46560, AT2G46572, AT2G46580, AT2G46600, AT2G46620, AT2G46630,
AT2G46640, AT2G46662, AT2G46690, AT2G46735, AT2G46780, AT2G46810, AT2G46910, AT2G46995, AT2G47010, AT2G47050, AT2G47090, AT2G47115, AT2G47120, AT2G47150, AT2G47200, AT2G47250, AT2G47280, AT2G47310, AT2G47360, AT2G47370, AT2G47390, AT2G47410, AT2G47440, AT2G47500, AT2G47540,
AT2G47550, AT2G47560, AT2G47640, AT2G47670, AT2G47850, AT2G47870, AT2G47880, AT2G47890, AT2G48060, AT2G48075, AT2G48100, AT3G01060, AT3G01085, AT3G01175, AT3G01185, AT3G01190, AT3G01202, AT3G01230, AT3G01250, AT3G01260, AT3G01300, AT3G01310, AT3G01311, AT3G01316, AT3G01322
